Organism: Homo sapiens
Source: GeneSigDB
Tissue: Bone
Study organism: Human
Platform: affy_U133A
Source paper: PMID 18172295, SuppTable31

Genes (394):
ATP6AP2, ITGA7, G6PD, DPEP3, SERPINI1, KIF4A, FTL, TST, GATA3, TFPI, AGRN, MAGEA3, PEG10, H2AC11, HSD17B1, ITSN1, RAI2, SORT1, CDKN1A, H3C4, SYT11, CTSV, IER3, TPM1, BMP2K,
CDKN1C, FHL1, HK1, SLC17A7, MSX1, TIMP3, TLE4, PTK2, TOP2A, RHCE, RHOB, RCN3, ARMCX2, ANKRD6, DZIP1, TAOK3, SMPD3, ADARB1, NRXN1, TUBB4A, TFEC, JAG2, SPTLC2, HABP4, H2AC6,
BIN1, ATP6V0D1, PAEP, TUBG1, ARG2, ALPP, NPTX2, GSN, AREG, STAT3, TSPAN12, UNC119, ATP13A2, TIMP1, HES1, POLR2L, FDXR, ITGBL1, COL14A1, CACNA1G, KCNN2, SNAP25, GLUL, RNF128, NFYA,
SERPINF1, CRIP2, ADCY9, MAFB, SLC9A1, NUDT11, H1-0, IL15, H2BC8, MAGEA6, SH3GL3, GMPR, FLNB, GLDC, SH3BGR, NR4A2, ZNF556, AKR1C3, ENAH, SLC16A4, H2AC25, JUP, HSPA2, JAG1, STAT1,
ENPP2, DZANK1, TRIP6, IGFBP3, HBA1, SLC6A8, PTGER4, APLP2, SPAG6, ITGA6, TULP3, ZNF10, H2BC10, SLC25A31, TENM1, CYRIA, KCTD12, SPP1, NR1H4, C1S, MYO9B, NUP93, PDGFRL, CRISPLD2, DAZL,
ALDH1A3, EGR1, PRKAR2B, EHHADH, DYRK3, ALPG, TUFT1, NTS, KIAA0513, MFSD12, FKBP1B, EGR4, ULBP2, SCP2, COTL1, OAT, ABHD5, DLX2, H4C2, CYP1B1, GAL, CDKL3, HBA2, DBN1, HPSE,
EPAS1, H2AC13, TUBB6, PSAP, JPT1, MAPRE3, FBN1, ASMTL, MAGEB2, DNAH3, ATP6V1D, ATF7IP2, TXNRD3, CYP26B1, DDAH2, FLNA, PPM1E, NAT1, CAMTA1, PRSS2, PRPH, ZCCHC14, NAB2, SELENOP, PYY,
HSPA1A, NR4A1, KIF5C, MLF1, FGFR4, ALDOC, LHX2, TXNIP, H3C8, HPGD, MAGEC1, H2AC17, ABCB1, HLA-DPA1, NCAM1, RRAD, DNM3, SERPINB5, DMRT1, FGFR1, H4C8, PGBD5, CDC14B, H1-6, CGREF1,
SSX1, PFN2, EFHC1, CGA, HLA-DPB1, ABAT, FSCN1, TROAP, ODC1, GPSM2, GPM6A, GNS, DZIP3, ZSWIM8, CFH, BAIAP3, FGFR3, BRCA2, AHR, CXCL11, GAGE1, SPIB, HOXA1, NXN, EGR2,
CCK, SYT1, BIK, EFNB2, ALDH4A1, H3-4, FTCD, SYN1, KRT18, TMEM47, DUSP1, AKAP13, CSRP2, IL13RA1, LIFR, RPS6KA2, ZBTB18, TTLL1, LAMP3, ALDH2, PGF, CEL, H2AB3, EPHA3, SNAP23,
OGDHL, H2BC21, AASS, H2AC8, MT2A, DUSP2, H3C2, H3C12, L1CAM, RAB13, SMARCD3, H2BC3, UBD, AKAP12, CNTNAP2, SOX4, HLA-DRB1, TCEAL9, C3, SPAG9, CEP131, COL6A2, WDR7, MICAL2, ID2,
APLP1, MYCN, CSPG5, SQSTM1, PPP2R3B, PLXNB3, CCNF, BIRC3, PCDH9, FBP2, PFKFB3, AP5Z1, PHLDA2, PPL, CTH, RRBP1, TLN2, TFRC, MARCKSL1, ID1, PDLIM5, SSX2, CALM1, POR, MSH5,
PCLO, PPARD, ING1, EIF4EBP2, ABTB2, MAGEA9, KHK, BCL6, SLC4A8, MT1E, MEF2C, VCX, GRN, CSTA, PLS1, FUCA1, GAGE4, TAC1, MT1X, ERO1B, BLTP1, NRGN, ZNF557, HLA-DQA1, CDH1,
RRAS, CD9, NEFL, PIK3CD, NAP1L3, SWAP70, MET, FN1, SSX3, TKTL1, RASGRP2, DHRS2, TFPI2, H1-2, FER, APOE, H4C12, ALCAM, SORBS1, SLC12A8, SFXN3, GM2A, H2BC4, ACADSB, ACSL3,
CYP1A1, BEX3, FGD6, NEDD9, SDC4, MAGEA11, HLA-DRB4, MYBL1, SPINK2, CGB3, KATNB1, TMOD1, ATP1B1, RPS20, UBE2S, MT1H, PIGV, IFI27, RTN2, KLF2, TFAP2C, MAGEA4, TUBB3, WASF1, BTG1,
MGST3, DDX4, DDX43, PLK2, IFIT1, SERPINE2, NEU1, CCNA1, SNAI1, MAPK8IP1, GLCE, MAPT, FOS, S100A4, H3C10, SLC16A3, CDH19, BAIAP2, CEP15

Signature: Bone_Heller08_470genes
Supplementary Table 3. Genes up-regulated >4-fold after Aza-dC/TSA treatment of MM cell lines
